# congenital intrinsic factor deficiency

Organism: Xenopus laevis
Source: Alliance of Genome Resources disease annotations
Evidence codes: IEA electronic annotation

A vitamin B12 deficiency that is characterized by megaloblastic anemia due to the absence of gastric intrinsic factor which results in abnormal vitamin B12 absorption.

Associated genes (1):
- cblif.L (cobalamin binding intrinsic factor L homeolog): implicated via orthology, IEA based on CBLIF (Hsa)

Identifier: DOID:0050734
Synonyms: congenital pernicious anemia, due to defect of intrinsic factor; hereditary intrinsic factor deficiency; IFD; intrinsic factor deficiency
Parent terms: is a vitamin B12 deficiency; is a physical disorder; is a pernicious anemia
